antigen processing and presentation of endogenous antigen
Homo sapiens, Gene Ontology annotations

The process in which an antigen-presenting cell expresses antigen (peptide or lipid) of endogenous origin on its cell surface in association with an MHC protein complex.

Identifier: GO:0019883
Synonyms: antigen presentation, endogenous antigen
Parent terms: is a antigen processing and presentation
Child terms with annotated genes: antigen processing and presentation of endogenous peptide antigen (23); antigen processing and presentation, endogenous lipid antigen via MHC class Ib (5)
Aspect: biological process
Evidence codes: NAS non-traceable author statement

Genes annotated directly (1):
- CD74 (CD74 molecule): involved in, NAS PMID:10981873

Further genes annotated to more specific terms (28):
- AZGP1 (alpha-2-glycoprotein 1, zinc-binding)
- B2M (beta-2-microglobulin)
- CD1A (CD1a molecule)
- CD1B (CD1b molecule)
- CD1C (CD1c molecule)
- CD1D (CD1d molecule)
- CD1E (CD1e molecule)
- ERAP1 (endoplasmic reticulum aminopeptidase 1)
- ERAP2 (endoplasmic reticulum aminopeptidase 2)
- HLA-A (major histocompatibility complex, class I, A)
- HLA-B (major histocompatibility complex, class I, B)
- HLA-C (major histocompatibility complex, class I, C)
- HLA-DRA (major histocompatibility complex, class II, DR alpha)
- HLA-DRB1 (major histocompatibility complex, class II, DR beta 1)
- HLA-E (major histocompatibility complex, class I, E)
- HLA-F (major histocompatibility complex, class I, F)
- HLA-G (major histocompatibility complex, class I, G)
- HLA-H (major histocompatibility complex, class I, H (pseudogene))
- IDE (insulin degrading enzyme)
- RAET1E (retinoic acid early transcript 1E)
- RAET1G (retinoic acid early transcript 1G)
- RAET1L (retinoic acid early transcript 1L)
- TAP1 (transporter 1, ATP binding cassette subfamily B member)
- TAP2 (transporter 2, ATP binding cassette subfamily B member)
- TAPBP (TAP binding protein)
- ULBP1 (UL16 binding protein 1)
- ULBP2 (UL16 binding protein 2)
- ULBP3 (UL16 binding protein 3)
